Organism: Homo sapiens
Source: Probes & Drugs

Targets (20):
- CA1 (carbonic anhydrase 1): biochemical pActivity 5.97
- CA12 (carbonic anhydrase 12): biochemical pActivity 5.39
- M18AAP: biochemical pActivity 6.32
- CA14 (carbonic anhydrase 14): biochemical pActivity 6.16
- CA9 (carbonic anhydrase 9): biochemical pActivity 5.35
- MAPT (microtubule associated protein tau): biochemical pActivity 5.55
- GAA (alpha glucosidase): biochemical pActivity 5.3
- CA4 (carbonic anhydrase 4): biochemical pActivity 5.61
- MAL12: biochemical pActivity 4.07
- FFP: biochemical pActivity 4.5
- P4HA1 (prolyl 4-hydroxylase subunit alpha 1): biochemical pActivity 5.3
- L3MBTL1 (L3MBTL histone methyl-lysine binding protein 1): biochemical pActivity 4.4
- PTGS2 (prostaglandin-endoperoxide synthase 2): biochemical pActivity 4.59
- XDH (xanthine dehydrogenase): biochemical pActivity 5.24
- CA2 (carbonic anhydrase 2): biochemical pActivity 6.33
- CA7 (carbonic anhydrase 7): biochemical pActivity 5.1
- AROB: biochemical pActivity 4.28
- KDM4E (lysine demethylase 4E): biochemical pActivity 4.45
- CA6 (carbonic anhydrase 6): biochemical pActivity 5.33
- POLB (DNA polymerase beta): biochemical pActivity 4.6

Compound: PROTOCATECHUIC ACID
